Organism: Homo sapiens
Source: Gene Ontology annotations
Aspect: biological process
Evidence codes: IDA direct assay; IEA electronic annotation; ISS sequence or structural similarity

Genes annotated directly (5):
- SLC25A31 (solute carrier family 25 member 31): involved in, IEA
- SLC25A4 (solute carrier family 25 member 4): involved in, IDA PMID:21586654; IDA PMID:37278158; IEA
- SLC25A41 (solute carrier family 25 member 41): involved in, ISS; IEA
- SLC25A5 (solute carrier family 25 member 5): involved in, IEA; ISS
- SLC25A6 (solute carrier family 25 member 6): involved in, IEA

GO term: mitochondrial ADP transmembrane transport
The process in which ADP is transported across a mitochondrial membrane, into or out of the mitochondrion.
Identifier: GO:0140021
Parent terms: is a ADP transport; is a purine-containing compound transmembrane transport; is a nucleotide transmembrane transport
